Spastic ataxia Charlevoix-Saguenay type
Homo sapiens, Enrichr library Rare Diseases AutoRIF ARCHS4 Predictions

Set type: genes associated with a disease
Resource: https://amp.pharm.mssm.edu/geneshot/

Genes (200):
AARS1, ACBD3, ADAM9, ADGRB2, ADORA1, AFF4, AHCTF1, AK5, AKAP11, AMOTL1, ANKRD52, ANLN, AP2B1, APP, ARCN1, ARF3, ARFGEF2, ARHGAP21, ARHGAP35, ARHGAP5, ARPP19, ASCC3, ATL3, ATP13A3, ATP2A2,
ATP2B1, ATP2C1, ATRN, BLTP2, BPNT2, BTBD1, CALR, CALU, CAMSAP2, CAND1, CANX, CAPRIN1, CCDC47, CDC42BPB, CDC50A, CHN1, CKAP5, CLTC, CTNNA1, CTSF, DCAF6, DCTN1, DDB1, DIP2B, DLG1,
DLG4, DNAJC6, DST, DYNC1H1, ECPAS, EFR3A, EIF3A, EIF3B, EIF4B, EIF4G1, EIF4G2, EIF4G3, EMC1, ENDOD1, EPRS1, ETF1, EXOC6B, FAM168A, FAM168B, FBXW11, FEM1B, FKBP4, FXR1, GBF1, GOLGA4,
GOLGA5, GPR107, HDLBP, HEATR1, HECTD1, HERC2, HLTF, HNRNPU, HSP90B1, HSPA9, HTT, HUWE1, HYOU1, IARS1, IARS2, ICE1, IPO7, KIF1B, KIF5B, KPNA1, KPNA4, KTN1, LANCL1, LARP1, LARP4,
LMAN1, LMBRD2, LRPPRC, MAP1A, MAP4, MATR3, MBNL2, MBTPS1, MED13, MTOR, MYO5A, NAA50, NCAM2, NCDN, NCKAP1, NCS1, NDUFS1, NF1, NFE2L1, NOMO1, NOMO2, NOMO3, NR1D2, NUP153, OPA1,
OSBP, PAFAH1B1, PANK3, PCDHGC5, PHF24, PHKA1, PJA2, PKP4, POLR2B, PPP2R2C, PPP3R1, PREPL, PRKCE, PRKDC, PRNP, PRPF8, PSME4, PTPN11, RABGAP1, RACGAP1, RAD23B, RALGAPB, RANBP2, RAP2A, RASA1,
RLIM, RYK, SCARB2, SCRN1, SEC61A1, SEL1L, SETD7, SLC1A2, SLC38A1, SLK, SORT1, SPAG9, SPART, SPIRE1, SPTAN1, SPTBN1, STRN, SV2B, TASOR2, TEAD1, TM9SF3, TMED2, TMED7, TNKS2, TNPO1,
TNPO2, TOMM20, TOPBP1, TRIO, TRIP12, UBE3C, UBQLN1, UBR3, UBR5, USO1, USP24, VWA8, WT1, WWP1, XPO1, XPOT, YWHAG, ZBTB21, ZC3H11A, ZFP91, ZFR, ZFYVE9, ZMYND11, ZNF664, ZYG11B
